Organism: Mus musculus
Source: DIANA-TarBase v9

Targets supported by HITS-CLIP (3):
- Dcaf10 (DDB1 and CUL4 associated factor 10)
- Lnpep (leucyl/cystinyl aminopeptidase)
- Tet2 (tet methylcytosine dioxygenase 2)

microRNA: mmu-miR-7090-3p
